Relations of Homo sapiens LTK in curated interaction databases, through Pathway Commons

LTK interacts with ABCE1 (IntAct/BioGRID) [PMID 35384245]; ACBD3 (IntAct/BioGRID) [PMID 35384245]; AIP (IntAct/BioGRID) [PMID 35384245]; ALK (IntAct/BioGRID) [PMID 26418745, 35384245]; ALKAL1 (IntAct) [PMID 26418745]; ALKAL2 (BioGRID) [PMID 33961781]; ANKRD26 (IntAct/BioGRID) [PMID 35384245]; BAIAP2 (IntAct/BioGRID) [PMID 35384245]; BCKDHA (IntAct/BioGRID) [PMID 35384245]; BCKDHB (IntAct/BioGRID) [PMID 35384245]; BLVRA (IntAct/BioGRID) [PMID 35384245]; BRD2 (BioGRID) [PMID 31753913]; CALM1 (BioGRID) [PMID 35384245]; CALM2 (IntAct/BioGRID) [PMID 35384245]; CALM3 (BioGRID) [PMID 35384245]; CANX (IntAct/BioGRID) [PMID 35384245]; CBL (BioGRID/HPRD) [PMID 9223670]; CCDC88A (IntAct/BioGRID) [PMID 35384245]; CDC37 (IntAct/BioGRID) [PMID 35384245]; CDC42 (IntAct/BioGRID) [PMID 35384245]; CDCA3 (IntAct/BioGRID) [PMID 35384245]; CNBP (IntAct/BioGRID) [PMID 35384245]; CNP (IntAct/BioGRID) [PMID 35384245]; COL11A2 (IntAct/BioGRID) [PMID 35384245]; DDOST (IntAct/BioGRID) [PMID 35384245].
LTK interacts with DDX27 (IntAct/BioGRID) [PMID 35384245]; DDX39B (IntAct/BioGRID) [PMID 35384245]; DDX54 (IntAct/BioGRID) [PMID 35384245]; DHX9 (IntAct/BioGRID) [PMID 35384245]; DLG5 (IntAct/BioGRID) [PMID 35384245]; DLST (IntAct/BioGRID) [PMID 35384245]; DNAJA3 (IntAct/BioGRID) [PMID 35384245]; DNAJB11 (IntAct/BioGRID) [PMID 35384245]; DSC2 (IntAct/BioGRID) [PMID 35384245]; DSG2 (IntAct/BioGRID) [PMID 35384245]; DST (IntAct/BioGRID) [PMID 35384245]; DUSP6 (IntAct/BioGRID) [PMID 28065597]; EGFR (BioGRID) [PMID 7650032]; EIF2S1 (IntAct/BioGRID) [PMID 35384245]; EIF2S2 (IntAct/BioGRID) [PMID 35384245]; EPHA2 (IntAct/BioGRID) [PMID 35384245]; ERBIN (IntAct/BioGRID) [PMID 35384245]; ERRFI1 (BioGRID) [PMID 19815557]; FAM131B (BioGRID) [PMID 35384245]; FAM171A1 (IntAct/BioGRID) [PMID 35384245]; FLOT2 (IntAct/BioGRID) [PMID 35384245]; FMR1 (IntAct/BioGRID) [PMID 35384245]; FRS2 (IntAct/BioGRID) [PMID 35384245]; FTSJ1 (IntAct/BioGRID) [PMID 35384245]; GAB1 (IntAct/BioGRID) [PMID 35384245].
LTK interacts with GGA3 (IntAct/BioGRID) [PMID 35384245]; GOLGA3 (IntAct/BioGRID) [PMID 35384245]; GOLGB1 (IntAct/BioGRID) [PMID 35384245]; GOPC (IntAct/BioGRID) [PMID 35384245]; GORASP2 (IntAct/BioGRID) [PMID 35384245]; GRB2 (IntAct/BioGRID) [PMID 7650032, 35384245]; GRSF1 (IntAct/BioGRID) [PMID 35384245]; HGS (IntAct/BioGRID) [PMID 35384245]; HNRNPA3 (IntAct/BioGRID) [PMID 35384245]; HNRNPUL2 (IntAct/BioGRID) [PMID 35384245]; HSD17B4 (IntAct/BioGRID) [PMID 35384245]; HSPA1A (BioGRID) [PMID 35384245]; HSPA1B (BioGRID) [PMID 35384245]; HSPA7 (BioGRID) [PMID 35384245]; HYOU1 (IntAct/BioGRID) [PMID 35384245]; IMMT (IntAct/BioGRID) [PMID 35384245]; KARS1 (IntAct/BioGRID) [PMID 35384245]; KIF14 (BioGRID) [PMID 31586073]; LMTK3 (IntAct/BioGRID) [PMID 35384245]; LSR (IntAct/BioGRID) [PMID 35384245]; MACROH2A1 (IntAct/BioGRID) [PMID 35384245]; MPRIP (IntAct/BioGRID) [PMID 35384245]; MRPL1 (IntAct/BioGRID) [PMID 35384245]; MRPL28 (IntAct/BioGRID) [PMID 35384245]; MRPL37 (IntAct/BioGRID) [PMID 35384245].
LTK interacts with MRPL4 (IntAct/BioGRID) [PMID 35384245]; MRPL43 (IntAct/BioGRID) [PMID 35384245]; MRPS30 (IntAct/BioGRID) [PMID 35384245]; MRPS31 (IntAct/BioGRID) [PMID 35384245]; MRPS5 (IntAct/BioGRID) [PMID 35384245]; MRPS6 (IntAct/BioGRID) [PMID 35384245]; MRPS9 (IntAct/BioGRID) [PMID 35384245]; MSN (IntAct/BioGRID) [PMID 35384245]; MTMR14 (IntAct/BioGRID) [PMID 28065597]; MYO6 (IntAct/BioGRID) [PMID 35384245]; NAA50 (IntAct/BioGRID) [PMID 35384245]; NBEA (IntAct/BioGRID) [PMID 35384245]; NDUFS3 (IntAct/BioGRID) [PMID 35384245]; NHERF1 (IntAct/BioGRID) [PMID 35384245]; NIFK (IntAct/BioGRID) [PMID 35384245]; NOTCH2 (IntAct/BioGRID) [PMID 35384245]; NSUN2 (IntAct/BioGRID) [PMID 35384245]; NUDCD3 (IntAct/BioGRID) [PMID 35384245]; PABPN1 (IntAct/BioGRID) [PMID 35384245]; PARP1 (IntAct/BioGRID) [PMID 35384245]; PCDH7 (IntAct/BioGRID) [PMID 35384245]; PDCD6IP (IntAct/BioGRID) [PMID 35384245]; PDIA4 (IntAct/BioGRID) [PMID 35384245]; PGD (IntAct/BioGRID) [PMID 35384245]; PHF6 (IntAct/BioGRID) [PMID 35384245].
LTK interacts with PIK3C2B (HPRD) [PMID 8084603]; PIK3R1 (IntAct/BioGRID) [PMID 8084603, 9223670, 35384245]; PIK3R2 (IntAct/BioGRID) [PMID 35384245]; PIK3R3 (IntAct/BioGRID) [PMID 35384245]; PKM (IntAct) [PMID 24606918]; PKP2 (IntAct/BioGRID) [PMID 35384245]; PLCG1 (IntAct/BioGRID/HPRD) [PMID 8084603, 35384245]; PLEKHM3 (IntAct/BioGRID) [PMID 35384245]; PPA1 (IntAct/BioGRID) [PMID 35384245]; PPFIA1 (IntAct/BioGRID) [PMID 35384245]; PRKD3 (BioGRID) [PMID 35384245]; PTPN1 (IntAct/BioGRID/HPRD) [PMID 12237455]; PTPN11 (BioGRID) [PMID 35384245]; PTPN13 (IntAct/BioGRID) [PMID 35384245]; PWP1 (IntAct/BioGRID) [PMID 35384245]; PYCR2 (IntAct/BioGRID) [PMID 35384245]; RAB1B (IntAct/BioGRID) [PMID 35384245]; RAB1C (IntAct) [PMID 35384245]; RAB8A (IntAct/BioGRID) [PMID 35384245]; RABEP1 (IntAct/BioGRID) [PMID 35384245]; RACK1 (IntAct/BioGRID) [PMID 35384245]; RAF1 (BioGRID/HPRD) [PMID 8084603]; RAI14 (IntAct/BioGRID) [PMID 35384245]; RALY (IntAct/BioGRID) [PMID 35384245]; RASA1 (HPRD) [PMID 8084603].
LTK interacts with RBM14 (IntAct/BioGRID) [PMID 35384245]; RPN2 (IntAct/BioGRID) [PMID 35384245]; RRS1 (IntAct/BioGRID) [PMID 35384245]; SAFB (IntAct/BioGRID) [PMID 35384245]; SAFB2 (IntAct/BioGRID) [PMID 35384245]; SAP18 (IntAct/BioGRID) [PMID 35384245]; SBDS (IntAct/BioGRID) [PMID 35384245]; SFXN1 (IntAct/BioGRID) [PMID 35384245]; SH2B2 (IntAct/BioGRID) [PMID 35384245]; SHC1 (IntAct/BioGRID/HPRD) [PMID 7650032, 9223670, 35384245]; SMC2 (IntAct/BioGRID) [PMID 35384245]; SNRPA (IntAct/BioGRID) [PMID 35384245]; SRP14 (IntAct/BioGRID) [PMID 35384245]; SRSF9 (IntAct/BioGRID) [PMID 35384245]; SSRP1 (IntAct/BioGRID) [PMID 35384245]; STAU1 (IntAct/BioGRID) [PMID 35384245]; STT3A (IntAct/BioGRID) [PMID 35384245]; SUMO2 (IntAct/BioGRID) [PMID 35384245]; SUPT16H (IntAct/BioGRID) [PMID 35384245]; SUPT5H (IntAct/BioGRID) [PMID 35384245]; SYAP1 (IntAct/BioGRID) [PMID 35384245]; TECR (IntAct/BioGRID) [PMID 35384245]; TNK2 (BioGRID) [PMID 19815557]; TOMM22 (IntAct/BioGRID) [PMID 35384245]; TOP2A (IntAct/BioGRID) [PMID 35384245].
LTK interacts with TOP3B (BioGRID) [PMID 35748872]; TRIP11 (IntAct/BioGRID) [PMID 35384245]; UBE2D3 (IntAct/BioGRID) [PMID 35384245]; UBE2N (IntAct/BioGRID) [PMID 35384245]; UNC45A (IntAct/BioGRID) [PMID 35384245]; USP9X (IntAct/BioGRID) [PMID 35384245]; WDR6 (IntAct/BioGRID) [PMID 35384245]; YARS1 (IntAct/BioGRID) [PMID 35384245]; ZNF326 (IntAct/BioGRID) [PMID 35384245].